Cell type: Macrophage, Epidermis
Species: Homo sapiens
Database: CellMarker 2.0
Cell Ontology: CL:0000235
Papers: scRNA-seq of human vitiligo reveals complex networks of subclinical immune activation and a role for CCR5 in T reg function. Science translational medicine 2021 (PMID 34516831)
Tissue: Epidermis
Condition: normal

Marker genes (3):
- PLAUR (plasminogen activator, urokinase receptor): reported as CD87; experiment (PMID 34516831)
- CD83 (CD83 molecule): experiment (PMID 34516831)
- CSF1R (colony stimulating factor 1 receptor): experiment (PMID 34516831)
